Organism: Homo sapiens
Source: miEAA, NPInter precursor

microRNAs (1):
hsa-mir-24-1

microRNA set: NONHSAG008223
